Phenotype: Chronic constipation
Species: Homo sapiens
Database: Human Phenotype Ontology gene annotations
Description: Constipation for longer than three months with fewer than 3 bowel movements per week, straining, lumpy or hard stools, and a sensation of anorectal obstruction or incomplete defecation.
Identifier: HP:0012450
Synonyms: Infrequent bowel movements
Parent terms: is a Constipation

Genes with this phenotype in their diseases (142):
- CTCF (CCCTC-binding factor): CTCF-related neurodevelopmental disorder (OMIM:615502, 7/46)
- HNRNPH2 (heterogeneous nuclear ribonucleoprotein H2): intellectual developmental disorder, X-linked, syndromic, Bain type (OMIM:300986, 1/6)
- LMNB1 (lamin B1): microcephaly 26, primary, autosomal dominant (OMIM:619179, 1/6)
- CAMK2B (calcium/calmodulin dependent protein kinase II beta): intellectual developmental disorder, autosomal dominant 54 (OMIM:617799, 4/10)
- TRA2B (transformer 2 beta homolog): Ramond-Elliott neurodevelopmental syndrome (OMIM:621421, 5/11)
- ELN (elastin): Williams-Beuren syndrome (OMIM:194050)
- PPP1CB (protein phosphatase 1 catalytic subunit beta): Noonan syndrome-like disorder with loose anagen hair 2 (OMIM:617506, 2/8)
- TBCD (tubulin folding cofactor D): Early-onset progressive diffuse brain atrophy-microcephaly-muscle weakness-optic atrophy syndrome (ORPHA:496641, occasional)
- IGBP1 (immunoglobulin binding protein 1): corpus callosum, agenesis of, with impaired intellectual development, ocular coloboma, and micrognathia (OMIM:300472, 1/2)
- HS2ST1 (heparan sulfate 2-O-sulfotransferase 1): neurofacioskeletal syndrome with or without renal agenesis (OMIM:619194, 1/4)
- RNU6ATAC (RNA, U6atac small nuclear): Mendez-Johnson immunoneurologic syndrome (OMIM:621585, 1/1)
- ITPR3 (inositol 1,4,5-trisphosphate receptor type 3): immunodeficiency 133 (OMIM:621254, 1/1)
- PCGF2 (polycomb group ring finger 2): turnpenny-fry syndrome (OMIM:618371)
- MLXIPL (MLX interacting protein like): Williams-Beuren syndrome (OMIM:194050)
- TAOK1 (TAO kinase 1): developmental delay with or without intellectual impairment or behavioral abnormalities (OMIM:619575, 3/20)
- SNORD115-1 (small nucleolar RNA, C/D box 115-1): Prader-Willi syndrome (OMIM:176270, 5/12)
- PWAR1 (Prader Willi/Angelman region RNA 1): Prader-Willi syndrome (OMIM:176270, 5/12)
- MYH11 (myosin heavy chain 11): visceral myopathy 2 (OMIM:619350, 1/8)
- EP300 (EP300 lysine acetyltransferase): Menke-Hennekam Syndrome 2 (OMIM:618333, 1/2)
- ASH1L (ASH1 like histone lysine methyltransferase): intellectual developmental disorder, autosomal dominant 52 (OMIM:617796, 1/1)
- COL1A1 (collagen type I alpha 1 chain): Classical Ehlers-Danlos syndrome (ORPHA:287, frequent)
- H4C5 (H4 clustered histone 5): Tessadori-Van Haaften neurodevelopmental syndrome 3 (OMIM:619950, 1/17)
- SMO (smoothened, frizzled class receptor): Curry-Jones syndrome (OMIM:601707, 3/10)
- ZNF292 (zinc finger protein 292): intellectual developmental disorder, autosomal dominant 64 (OMIM:619188, 6/26)
- ERBB2 (erb-b2 receptor tyrosine kinase 2): visceral neuropathy, familial, 2, autosomal recessive (OMIM:619465, 2/2)
- PPFIA3 (PPFI scaffold protein A3): PPFIA3-related neurodevelopmental disorder (OMIM:621122, 1/3)
- MKRN3-AS1 (MKRN3 antisense RNA 1): Prader-Willi syndrome (OMIM:176270, 5/12)
- MARK2 (microtubule affinity regulating kinase 2): autosomal dominant intellectual developmental disorder 76 (OMIM:621285, 1/27)
- RTN2 (reticulon 2): hereditary spastic paraplegia 12 (OMIM:604805, 1/1)
- ARSB (arylsulfatase B): mucopolysaccharidosis type 6 (OMIM:253200, 2/28)
- SH2B1 (SH2B adaptor protein 1): Distal 16p11.2 microdeletion syndrome (ORPHA:261222, frequent)
- H1-4 (H1.4 linker histone, cluster member): Rahman syndrome (OMIM:617537, 1/5)
- ABL1 (ABL proto-oncogene 1, non-receptor tyrosine kinase): congenital heart defects and skeletal malformations syndrome (OMIM:617602, 3/6)
- FBXO28 (F-box protein 28): developmental and epileptic encephalopathy 100 (OMIM:619777, 1/1)
- MECP2 (methyl-CpG binding protein 2): intellectual developmental disorder, X-linked, syndromic, Lubs type (OMIM:300260, 9/14)
- SGSM3 (small G protein signaling modulator 3): autosomal recessive intellectual developmental disorder 84 (OMIM:620401, 1/13)
- NSD2 (nuclear receptor binding SET domain protein 2): Rauch-Steindl syndrome (OMIM:619695, 3/4)
- USP9X (ubiquitin specific peptidase 9 X-linked): intellectual developmental disorder, X-linked 99 (OMIM:300919, 1/5)
- NGLY1 (N-glycanase 1): Alacrimia-choreoathetosis-liver dysfunction syndrome (ORPHA:404454, frequent)
- GRIA1 (glutamate ionotropic receptor AMPA type subunit 1): intellectual developmental disorder, autosomal recessive 76 (OMIM:619931, 1/1)
- MOGS (mannosyl-oligosaccharide glucosidase): MOGS-CDG (ORPHA:79330, occasional)
- CCT3 (chaperonin containing TCP1 subunit 3): neurodevelopmental disorder with speech or visual impairment and brain hypomyelination (OMIM:621034, 1/1)
- SPOP (speckle type BTB/POZ protein): Nabais Sa-de Vries Syndrome, Type 2 (OMIM:618829, 1/5)
- EIF5A (eukaryotic translation initiation factor 5A): Faundes-Banka syndrome (OMIM:619376, 2/7)
- FAR1 (fatty acyl-CoA reductase 1): spastic paraparesis-cataracts-speech delay syndrome (OMIM:619338, 5/12)
- NPAP1 (nuclear pore associated protein 1): Prader-Willi syndrome (OMIM:176270, 5/12)
- GBA1 (glucosylceramidase beta 1): Hereditary late-onset Parkinson disease (ORPHA:411602, frequent)
- H3-3A (H3.3 histone A): Bryant-Li-Bhoj neurodevelopmental syndrome 1 (OMIM:619720, 9/32)
- SLC38A3 (solute carrier family 38 member 3): developmental and epileptic encephalopathy 102 (OMIM:619881, 7/10)
- ADNP (activity dependent neuroprotector homeobox): Helsmoortel-Van der Aa syndrome (ORPHA:404448, frequent)
- PPP2R1A (protein phosphatase 2 scaffold subunit Aalpha): Houge-Janssens syndrome 2 (OMIM:616362, 1/5)
- ADAT3 (adenosine deaminase tRNA specific 3): Intellectual disability-strabismus syndrome (ORPHA:363528, very rare)
- PACSIN3 (protein kinase C and casein kinase substrate in neurons 3): congenital myopathy 27 (OMIM:621343, 1/1)
- TFE3 (transcription factor binding to IGHM enhancer 3): intellectual developmental disorder, X-linked, syndromic, with pigmentary mosaicism and coarse facies (OMIM:301066, 1/2)
- PLCB4 (phospholipase C beta 4): auriculocondylar syndrome 2B (OMIM:620458, 1/1)
- DCPS (decapping enzyme, scavenger): Al-Raqad syndrome (OMIM:616459, 3/3)
- PAK2 (p21 (RAC1) activated kinase 2): Knobloch syndrome 2 (OMIM:618458, 1/2)
- POU4F1 (POU class 4 homeobox 1): ataxia, intention tremor, and hypotonia syndrome, childhood-onset (OMIM:619352, 1/4)
- FGF12 (fibroblast growth factor 12): developmental and epileptic encephalopathy, 47 (OMIM:617166)
- GTF3C3 (general transcription factor IIIC subunit 3): neurodevelopmental disorder with dysmorphic facies, brain anomalies, and seizures (OMIM:621201, 1/1)
- CAMTA1 (calmodulin binding transcription activator 1): cerebellar dysfunction with variable cognitive and behavioral abnormalities (OMIM:614756, 2/3)
- BICRA (BRD4 interacting chromatin remodeling complex associated protein): Coffin-Siris syndrome 12 (OMIM:619325, 4/12)
- SLC25A36 (solute carrier family 25 member 36): hyperinsulinemic hypoglycemia, familial, 8 (OMIM:620211, 1/1)
- TNFRSF1A (TNF receptor superfamily member 1A): TNF receptor 1-associated periodic fever syndrome (OMIM:142680, 21/158)
- MARS2 (methionyl-tRNA synthetase 2, mitochondrial): combined oxidative phosphorylation defect type 25 (OMIM:616430, 1/2)
- RAI1 (retinoic acid induced 1): PMP22-RAI1 contiguous gene duplication syndrome (ORPHA:477817, frequent)
- FEM1B (fem-1 homolog B): neurodevelopmental disorder with behavioral, ear, and skeletal abnormalities (OMIM:621263, 1/1)
- SLC12A2 (solute carrier family 12 member 2): Kilquist syndrome (OMIM:619080, 1/1)
- GATAD2B (GATA zinc finger domain containing 2B): Severe intellectual disability-poor language-strabismus-grimacing face-long fingers syndrome (ORPHA:363686, occasional)
- LRRC7 (leucine rich repeat containing 7): autosomal dominant intellectual developmental disorder 77 (OMIM:621415, 5/18)
- RORA (RAR related orphan receptor A): intellectual developmental disorder with or without epilepsy or cerebellar ataxia (OMIM:618060, 1/16)
- VPS35 (VPS35 retromer complex component): Hereditary late-onset Parkinson disease (ORPHA:411602, frequent)
- BAIAP2 (BAR/IMD domain containing adaptor protein 2): developmental and epileptic encephalopathy 120 (OMIM:621468, 1/1)
- SUPT16H (SPT16 homolog, facilitates chromatin remodeling subunit): neurodevelopmental disorder with dysmorphic facies and thin corpus callosum (OMIM:619480, 2/5)
- SNHG14 (small nucleolar RNA host gene 14): Prader-Willi syndrome (OMIM:176270, 5/12)
- EHMT1 (euchromatic histone lysine methyltransferase 1): Kleefstra syndrome 1 (OMIM:610253, 59/119)
- DOT1L (DOT1 like histone lysine methyltransferase): Nil-Deshwar neurodevelopmental syndrome (OMIM:621265, 1/1)
- TRIM8 (tripartite motif containing 8): focal segmental glomerulosclerosis and neurodevelopmental syndrome (OMIM:619428, 1/1)
- IPO8 (importin 8): VISS syndrome (OMIM:619472, 1/9)
- POGZ (pogo transposable element derived with ZNF domain): White-Sutton syndrome (ORPHA:468678, occasional)
- MAGEL2 (MAGE family member L2): Prader-Willi syndrome (OMIM:176270, 5/12); Schaaf-Yang syndrome (ORPHA:398069, frequent)
- SOX17 (SRY-box transcription factor 17): vesicoureteral reflux 3 (OMIM:613674, 2/4)
- UFC1 (ubiquitin-fold modifier conjugating enzyme 1): neurodevelopmental disorder with spasticity and poor growth (OMIM:618076, 1/8)
- GIGYF2 (GRB10 interacting GYF protein 2): Hereditary late-onset Parkinson disease (ORPHA:411602, frequent)
- MADD (MAP kinase activating death domain): deeah syndrome (OMIM:619004, 6/14); neurodevelopmental disorder with dysmorphic facies, impaired speech, and hypotonia (OMIM:619005, 3/7)
- PHOX2B (paired like homeobox 2B): central hypoventilation syndrome, congenital, 1, with or without Hirschsprung disease (OMIM:209880, 5/30)
- PSMB8 (proteasome 20S subunit beta 8): proteasome-associated autoinflammatory syndrome 1 (OMIM:256040, 2/12)
- COL5A1 (collagen type V alpha 1 chain): Classical Ehlers-Danlos syndrome (ORPHA:287, frequent)
- MED13 (mediator complex subunit 13): intellectual developmental disorder 61 (OMIM:618009, 4/13)
- OPA1 (OPA1 mitochondrial dynamin like GTPase): Behr syndrome (OMIM:210000, 3/6)
- OTUD6B (OTU deubiquitinase 6B): intellectual developmental disorder with dysmorphic facies, seizures, and distal limb anomalies (OMIM:617452, 2/12); Early-onset seizures-distal limb anomalies-facial dysmorphism-global developmental delay syndrome (ORPHA:505237, occasional)
- MKRN3 (makorin ring finger protein 3): Prader-Willi syndrome (OMIM:176270, 5/12)
- KLHL20 (kelch like family member 20): neurodevelopmental disorder with early-onset seizures, facial dysmorphism, and behavioral abnormalities (OMIM:621390, 11/14)
- CRNKL1 (crooked neck pre-mRNA splicing factor 1): progressive microcephaly with simplified gyral pattern and cerebellar hypoplasia (OMIM:621436, 2/2)
- HERC2 (HECT and RLD domain containing E3 ubiquitin protein ligase 2): Prader-Willi syndrome (OMIM:176270, 5/12)
- TANC2 (tetratricopeptide repeat, ankyrin repeat and coiled-coil containing 2): intellectual developmental disorder with autistic features and language delay, with or without seizures (OMIM:618906, 9/15)
- PPP2R5C (protein phosphatase 2 regulatory subunit B'gamma): Houge-Janssens syndrome 4 (OMIM:621185, 3/3)
- TMCO1 (transmembrane and coiled-coil domains 1): craniofacial dysmorphism, skeletal anomalies, and impaired intellectual development 1 (OMIM:213980, 7/11)
- WASF1 (WASP family member 1): neurodevelopmental disorder with absent language and variable seizures (OMIM:618707, 4/5)
- USP7 (ubiquitin specific peptidase 7): Hao-Fountain syndrome due to 16p13.2 microdeletion (ORPHA:500055, frequent)
- EIF4G1 (eukaryotic translation initiation factor 4 gamma 1): Hereditary late-onset Parkinson disease (ORPHA:411602, frequent)
- MSL3 (MSL complex subunit 3): Basilicata-Akhtar syndrome (OMIM:301032, 9/16)
- DNAJC13 (DnaJ heat shock protein family (Hsp40) member C13): Hereditary late-onset Parkinson disease (ORPHA:411602, frequent)
- NAA80 (N-alpha-acetyltransferase 80, NatH catalytic subunit): auroneurodental syndrome (OMIM:620830, 2/2)
- DDOST (dolichyl-diphosphooligosaccharide--protein glycosyltransferase non-catalytic subunit): DDOST-congenital disorder of glycosylation (OMIM:614507, 1/1)
- SPINK5 (serine peptidase inhibitor Kazal type 5): Netherton syndrome (OMIM:256500, 2/2)
- AFF3 (ALF transcription elongation factor 3): KINSSHIP syndrome (OMIM:619297, 10/18)
- SLC32A1 (solute carrier family 32 member 1): developmental and epileptic encephalopathy 114 (OMIM:620774, 1/4)
- UPF3B (UPF3B regulator of nonsense mediated mRNA decay): intellectual developmental disorder, X-linked, syndromic 14 (OMIM:300676, 2/11)
- HIVEP2 (HIVEP zinc finger 2): intellectual developmental disorder, autosomal dominant 43 (OMIM:616977, 1/3)
- PPP1R21 (protein phosphatase 1 regulatory subunit 21): neurodevelopmental disorder with hypotonia, facial dysmorphism, and brain abnormalities (OMIM:619383, 2/6)
- ODC1 (ornithine decarboxylase 1): Global developmental delay-alopecia-macrocephaly-facial dysmorphism-structural brain anomalies syndrome (ORPHA:544488, occasional)
- SPART (spartin): Troyer syndrome (OMIM:275900, 2/2)
- UBE2A (ubiquitin conjugating enzyme E2 A): X-linked intellectual disability, Nascimento type (ORPHA:163956, frequent)
- UGP2 (UDP-glucose pyrophosphorylase 2): developmental and epileptic encephalopathy, 83 (OMIM:618744, 7/17)
- TCEAL1 (transcription elongation factor A like 1): neurodevelopmental disorder with gait disturbance, dysmorphic facies, and behavioral abnormalities, X-linked (OMIM:301094, 3/7)
- CREBBP (CREB binding lysine acetyltransferase): Menke-Hennekam syndrome 1 (OMIM:618332, 8/24)
- TRIO (trio Rho guanine nucleotide exchange factor): intellectual developmental disorder, autosomal dominant 63, with macrocephaly (OMIM:618825, 2/9); intellectual developmental disorder, autosomal dominant 44, with microcephaly (OMIM:617061, 7/16); Micrognathia-recurrent infections-behavioral abnormalities-mild intellectual disability syndrome (ORPHA:476126, occasional)
- ARID2 (AT-rich interaction domain 2): Coffin-Siris syndrome 6 (OMIM:617808, 1/1)
- MYO1H (myosin IH): central hypoventilation syndrome, congenital, 2, and autonomic dysfunction (OMIM:619482, 3/3)
- GNB2 (G protein subunit beta 2): neurodevelopmental disorder with hypotonia and dysmorphic facies (OMIM:619503, 2/12)
- AFG2A (AAA ATPase AFG2A): microcephaly-intellectual disability-sensorineural hearing loss-epilepsy-abnormal muscle tone syndrome (OMIM:616577, 3/14)
- MLYCD (malonyl-CoA decarboxylase): malonic aciduria (OMIM:248360)
- MNX1 (motor neuron and pancreas homeobox 1): Currarino syndrome (ORPHA:1552, frequent); Currarino triad (OMIM:176450)
- SETD1A (SET domain containing 1A, histone lysine methyltransferase): neurodevelopmental disorder with speech impairment and dysmorphic facies (OMIM:619056, 3/8)
- LRRK2 (leucine rich repeat kinase 2): Hereditary late-onset Parkinson disease (ORPHA:411602, frequent)
- MEFV (MEFV innate immunity regulator, pyrin): autosomal recessive familial Mediterranean fever (OMIM:249100, 16/446)
- SNCA (synuclein alpha): Hereditary late-onset Parkinson disease (ORPHA:411602, frequent)
- LBX1 (ladybird homeobox 1): central hypoventilation syndrome, congenital, 3 (OMIM:619483, 2/2)
- LMNB2 (lamin B2): microcephaly 27, primary, autosomal dominant (OMIM:619180, 2/5)
- H3-3B (H3.3 histone B): Bryant-Li-Bhoj neurodevelopmental syndrome 2 (OMIM:619721, 2/13)
- B2M (beta-2-microglobulin): (OMIM:620659, 1/1)
- ELF4 (E74 like ETS transcription factor 4): autoinflammatory syndrome, familial, X-linked, Behcet-like 2 (OMIM:301074, 1/1)
- TM2D3 (TM2 domain containing 3): neurocardiorenal malformation syndrome (OMIM:621379, 1/1)
- AMOTL1 (angiomotin like 1): craniofaciocardiohepatic syndrome (OMIM:621192, 1/1)
- KMT5B (lysine methyltransferase 5B): intellectual developmental disorder, autosomal dominant 51 (OMIM:617788, 2/7)
- SNORD116-1 (small nucleolar RNA, C/D box 116-1): Prader-Willi syndrome (OMIM:176270, 5/12)
- PWRN1 (Prader-Willi region non-protein coding RNA 1): Prader-Willi syndrome (OMIM:176270, 5/12)
- PRKG2 (protein kinase cGMP-dependent 2): acromesomelic dysplasia 4 (OMIM:619636, 1/1)
- CILK1 (ciliogenesis associated kinase 1): Cranioectodermal dysplasia 6 (OMIM:621337, 1/1)
- SEC61A1 (SEC61 translocon subunit alpha 1): hyperuricemic nephropathy, familial juvenile type 4 (OMIM:617056, 1/6)
- COL5A2 (collagen type V alpha 2 chain): Classical Ehlers-Danlos syndrome (ORPHA:287, frequent)
